Organism: Homo sapiens
Source: miEAA, miRPathDB KEGG mature

microRNAs (6):
- hsa-miR-4268
- hsa-miR-146a-5p
- hsa-miR-6772-3p
- hsa-miR-30a-5p
- hsa-miR-193b-3p
- hsa-miR-192-5p

microRNA set: Fanconi anemia pathway
